# OVOL1 (ovo like transcriptional repressor 1)

Organism: Homo sapiens
Source: ChEA3 tissue library, breast
Content: genes co-expressed with the factor in samples of this tissue

Co-expressed genes (300):
SMARCD2, TUFT1, CDC50B, RNF223, CRB3, KDF1, MAP7, MREG, MISP, PPM1D, TFAP2C, TSPAN17, PRMT6, CDS1, CLDN7, PSMD6, KRT18, RARG, AP1M2, BOLA1, HEATR6, USP32, USP43, TRIM37, RBM4,
RPS6KB1, EEF1A2, STX6, BCAS3, RNF139, ZNF48, CDH1, DBNDD1, LNX2, IL17D, APPBP2, IPPK, NCOA3, TLK2, MAPK6, TRIM16, TINCR, SLC25A39, HOXC13, ZNF687, SULF2, ADRA2C, ZDHHC7, THOC7, GRHL2,
SULT2B1, CDC42SE1, TBC1D30, EPCAM, APH1A, GPHRB, KRT8, SERTAD3, DSCAM, ATP5MF-PTCD1, CLDN9, RP11-478C6.6, TDG, TUBD1, LAD1, N4BP3, PRKCZ, DPP3, CNNM4, NHP2, MSRB1, RAB25, ESRP2, AP4E1, GOLT1A,
LRRC1, TBX2, FBP1, ERCC3, FAM110C, HIPK1, BCAS2, KDM5B, SMG8, PIP5K1A, CPLANE2, NRBP1, AP1S1, CERS2, ATG101, SPTSSB, PIP4P1, POP7, NELFCD, ADGRG6, ISOC1, KLHL36, SLC38A1, ZNF217, COG3,
TARS2, CNOT11, TMEM52, DNPEP, NMD3, GPR27, ESRP1, PPP4C, CYB561, THEM6, SQLE, STARD10, CXXC5, TACO1, HMGN1, RRN3, GSKIP, ZNF572, RAE1, HSPB1, ANKRD39, H2AC10P, TSPYL1, FOXA1, RP11-423H2.1,
BIK, HENMT1, ENSA, DHX40, GPD1L, IGSF3, MAP3K9, CYB561D1, DCAF4, NRCAM, EPB41L5, ATP9A, LYPD3, CSDE1, SLC9A2, SKIC8, ANXA9, MED13, CCDC47, FTSJ3, CCDC63, NRAS, PCDHA7, SYTL2, ZSWIM5,
SDHAF1, RHOD, SOX3, PRELID3B, TMEM102, MSX2, JPT2, SPATA2L, H3-3B, CEP15, IMP4, PFDN4, SCYL1, SLC22A5, LPCAT1, ALG1L1P, BMP7, MYO5C, CPNE3, VPS37D, GRHL3, CACNG4, TMEM183A, TPD52L1, NME2,
RGS9BP, DCTPP1, GOLGA5, SIKE1, ZBTB9, MAFA, GID8, SACK1B, SLC67A2, RNF114, ZDHHC23, PSPC1, MAZ, VAV2, NBPF11, DGKE, COIL, SETD3, BAG5, TRAPPC6A, FAM120AOS, PPP1R3D, VAPB, ARPP19, INTS2,
NDUFB9, EXD2, IPO4, HACD2, FIS1, UQCC4, CTD-2587H24.1, TSEN54, FLVCR2, ATMIN, DCLRE1B, UFSP1, DDX23, BEND3P1, FRAT2, TDRKH, HPDL, RPS17, DYNLL2, SYTL5, ASB7, BRIP1, PRRT3, RRM2B, PPP2R2C,
MRPL9, TATDN1, ZNRF1, C17orf58, PCDHA11, PPP1R15B, G6PD, YTHDF1, ZDHHC12, ABAT, ZBTB42, PCGF1, NOC2LP1, OCLN, MOAP1, RPL30, RPS2P5, FEM1B, NIPAL2, IST1, ZRANB1, PSMB4, TRAFD1, STK26, PSMD4,
ZSWIM3, RPS15AP12, ZNF12, CMTR2, PCDHA6, RAB3D, CGN, AP1G1, TMEM205, LEO1, ATXN7L3B, NBN, AEN, KLF10, FLYWCH2, EPHA1, LRATD2, PRR5-ARHGAP8, GCH1, CLDN4, NUDT16L1, ADAMTS19, BOD1, EAF1, GNB2,
PRDM10, ABHD17C, SYT10, SLC27A6, S100A14, GRIP1, MYH14, LLGL2, PCCB, ZNF410, SMURF1, EMP2, CAMSAP1, PWWP2B, RAD51C, GALK1, AKT1, MRPS34, SPR, UBFD1, SEPHS2, RPN1, TDH, CBX4, GRB2
